Gene list: Human gammaherpesvirus 4 EBNA-1 protein (gene: BKRF1)
Species: Homo sapiens
Database: Enrichr library Virus-Host PPI P-HIPSTer 2020
Set type: human proteins that interact, or are predicted to interact, with a virus or viral protein
Resource: http://phipster.org/

Genes (31):
GRB2, USP7, YWHAB, STAT3, YWHAZ, EP300, CTNNB1, SFN, TRIM28, CSNK2A1, APP, B2M, BAG3, HNRNPA3, TRAC, PFAS, STAT1, GSK3B, CDK2, ELAVL1, YWHAG, ARHGEF4, TRIB3, FN1, SRC,
ATM, YWHAE, TRBC1, YWHAH, YWHAQ, ESR1
